Organism: Homo sapiens
Source: CellMarker 2.0
Tissue: Salivary gland
Condition: normal

Marker genes (2):
- CTLA4 (cytotoxic T-lymphocyte associated protein 4): experiment (PMID 31209070)
- IL2RA (interleukin 2 receptor subunit alpha): reported as CD25; experiment (PMID 31209070)

Cell type: Regulatory T(Treg) cell, Salivary gland
Cell Ontology: CL:0000815
Papers: Regulatory roles of IL-10-producing human follicular T cells. The Journal of experimental medicine 2019 (PMID 31209070)
